lobodontia
Homo sapiens, Rat Genome Database disease ontology annotations

A tooth disease characterized by supernumerary cusps and a single pyramid-shaped molar root that has material basis in heterozygous mutation in the ASCL5 gene on chromosome 1q32. Canines and premolars may show a tritubercular structure or prominent cusp tips.

Identifier: DOID:0070690
Synonyms: multiple conical teeth; Odd Shapes of Teeth
Parent terms: is a autosomal dominant disease; is a Tooth Abnormalities
Evidence codes: IAGP association of genotype and phenotype

Genes annotated directly (1):
- ASCL5 (achaete-scute family bHLH transcription factor 5): IAGP from OMIM; IAGP from ClinVar PMID:25741868
